long-chain fatty acid binding
Homo sapiens, Harmonizome dataset GO Molecular Function Annotations

Interacting selectively and non-covalently with a long-chain fatty acid. A long-chain fatty acid is a fatty acid with a chain length between C13 and C22. (Gene Ontology, GO_0036041)

Link: http://amigo.geneontology.org/amigo/term/GO:0036041
Set type: molecular function
Association: gene-molecular function associations from curated gene annotations
Measurement: association by literature curation

Genes (10):
- ALOX5AP (arachidonate 5-lipoxygenase activating protein)
- FABP3 (fatty acid binding protein 3)
- OXER1 (oxoeicosanoid receptor 1)
- PPARD (peroxisome proliferator activated receptor delta)
- PPARG (peroxisome proliferator activated receptor gamma)
- S100A8 (S100 calcium binding protein A8)
- S100A9 (S100 calcium binding protein A9)
- SCP2 (sterol carrier protein 2)
- STX3 (syntaxin 3)
- VIL1 (villin 1)
